# Synovial lining hyperplasia

Organism: Homo sapiens
Source: Human Phenotype Ontology gene annotations

Synovial hyperplasia involves proliferation of mesenchymal stromal/stem cells and leads to synovial thickening, which can be observed radiographically.

Genes with this phenotype in their diseases (9):
- ANKRD55 (ankyrin repeat domain 55): Rheumatoid factor-negative polyarticular juvenile idiopathic arthritis (ORPHA:85408, frequent)
- CD247 (CD247 molecule): Rheumatoid factor-negative polyarticular juvenile idiopathic arthritis (ORPHA:85408, frequent)
- IL2RA (interleukin 2 receptor subunit alpha): Rheumatoid factor-negative polyarticular juvenile idiopathic arthritis (ORPHA:85408, frequent)
- IL2RB (interleukin 2 receptor subunit beta): Rheumatoid factor-negative polyarticular juvenile idiopathic arthritis (ORPHA:85408, frequent)
- IRF4 (interferon regulatory factor 4): immunodeficiency 131 (OMIM:621097, 1/1)
- PRG4 (proteoglycan 4): camptodactyly-arthropathy-coxa vara-pericarditis syndrome (OMIM:208250)
- PTPN2 (protein tyrosine phosphatase non-receptor type 2): Rheumatoid factor-negative polyarticular juvenile idiopathic arthritis (ORPHA:85408, frequent)
- PTPN22 (protein tyrosine phosphatase non-receptor type 22): Rheumatoid factor-negative polyarticular juvenile idiopathic arthritis (ORPHA:85408, frequent)
- STAT4 (signal transducer and activator of transcription 4): Rheumatoid factor-negative polyarticular juvenile idiopathic arthritis (ORPHA:85408, frequent)

Identifier: HP:0005186
Synonyms: Synovial hyperplasia; Synovial hypertrophy
Parent terms: is a Abnormal synovial membrane morphology
